negative regulation of collagen biosynthetic process (GO:0032966)
Mus musculus, miEAA, GO Annotations mature

microRNAs (2):
- mmu-miR-29b-3p
- mmu-miR-92a-3p
